GO term: endocardium morphogenesis
Species: Danio rerio
Database: Gene Ontology annotations
Description: The process in which the anatomical structure of the endocardium is generated and organized. The endocardium is an anatomical structure comprised of an endothelium and an extracellular matrix that forms the innermost layer of tissue of the heart, and lines the heart chambers.
Identifier: GO:0003160
Parent terms: is a anatomical structure morphogenesis; part of endocardium development
Child terms with annotated genes: endocardium formation (1)
Aspect: biological process
Evidence codes: IGI genetic interaction; IMP mutant phenotype

Genes annotated directly (4):
- fbn3 (fibrillin 3): acts upstream of or within, IGI with ZFIN:ZDB-GENO-130718-5 PMID:22841646
- prss23 (serine protease 23): acts upstream of or within, IMP PMID:23213106
- smarce1 (SWI/SNF related BAF chromatin remodeling complex subunit E1): acts upstream of or within, IMP PMID:30337622
- tal1 (T-cell acute lymphocytic leukemia 1): acts upstream of or within, IMP PMID:24075907
